ABplpaa
Caenorhabditis elegans, WormBase anatomy annotations

embryonic cell

Identifier: WBbt:0006643
Parent terms: is a embryonic cell

Genes expressed here (6):
- egl-18 (Putative transcription factor egl-18): WBPaper00004833
- elt-6 (Transcription factor elt-6): WBPaper00004833
- ten-1 (EGF-like domain-containing protein;Teneurin-1;Tox-GHH domain-containing protein): WBPaper00025239
- pes-1 (Forkhead box protein pes-1): WBPaper00040986; WBPaper00001926
- hcp-3 (Histone H3-like centromeric protein hcp-3): uncertain, WBPaper00005281
- nhr-2 (Nuclear hormone receptor family member nhr-2): WBPaper00040986 | uncertain, WBPaper00002779

Genes expressed here: WBPaper00040986 (14):
- aptf-4 (Transcription factor aptf-4)
- B0310.2 (C2H2-type domain-containing protein;Putative zinc finger protein B0310.2)
- die-1 (C2H2-type domain-containing protein)
- F38C2.7 (C3H1-type domain-containing protein)
- his-72 (Histone H3.3 type 2)
- hlh-26 (Helix-loop-helix protein 26)
- hmg-11 (HMG)
- hnd-1 (Hand transcription factor 1)
- lsy-27 (Zinc finger protein lsy-27)
- ref-1 (Regulator of fusion ref-1)
- sdz-28 (BTB domain-containing protein)
- sdz-38 (C2H2-type domain-containing protein)
- sea-1 (T-box transcription factor 18)
- tbx-11 (Putative T-box protein 11)
